FBXL19 (F-box and leucine rich repeat protein 19)
Homo sapiens, ChEA3 tissue library, brain

Content: genes co-expressed with the factor in samples of this tissue

Co-expressed genes (300):
PRRC2A, CELF3, TMEM132A, MAZ, SREBF2, NYAP1, APC2, GNB1, SBF1, CAMSAP3, SCAF1, LRRC4B, ARHGAP33, LMTK3, ADGRL1, CACNG7, EEF2, ZC3H7B, PODXL2, IGLON5, L1CAM, NLGN2, FASN, PDZD4, MEGF8,
PRR12, CELSR3, GPR45, BTBD2, PALM, ATXN7L3, STRN4, GNAS, GDI1, DUSP8, EVI5L, BRSK1, RAI1, TSSK5P, BAG6, GPRIN1, GRK2, PPP1R9B, PRR36, PITPNM1, B4GALNT4, TAOK2, RIMS4, CLIP2, PLXNA1,
CTIF, ZMIZ2, PLPPR3, CIC, NRXN2, ATN1, SGSM2, TESK1, CEP170B, ADGRB2, SEPTIN3, CNIH2, PTPRS, AP2B1, NEURL4, PLPPR2, PPFIA3, MAPT, MAP3K10, FSCN1, GPSM1, INTS1, IRF2BP1, LHFPL4, FKBP8,
TNPO2, BASP1, STMN3, GRIK5, TTYH3, PLD3, VSTM2L, MGAT5B, PIP4K2B, INA, GIT1, U2AF2, KIF21B, ELFN2, GSK3A, CNTFR, MAST1, DLG4, EFNA2, UBA1, CADM4, SAMD14, KIF1A, ABCA3, RUSF1,
TMEM259, RUSC2, EVL, AGRN, LLGL1, SCRT1, TBKBP1, HDAC5, CARM1, ACAP3, SEPTIN5, USP5, DIRAS1, SEZ6L2, KCNQ2, MAPK8IP1, ANAPC2, SYNGAP1, PACS1, PRKCSH, TUBB2A, DPYSL3, TRIM28, CELSR2, MGRN1,
ATP13A2, PIP5K1C, GRIN2D, CDC42BPB, EEF1A2, ZNF358, TUBB3, ATXN2L, FAM171A2, CASKIN1, DVL1, ARHGDIA, TMEM240, LINGO1, CHD3, PRRC2B, SIN3B, DNAJC5, KLC2, AKT1, NSG2, CTXN1, ZNF865, CLSTN3, CACNA1H,
C2CD4C, NSMF, SEMA6B, AGAP3, NFE2L1, KIF3C, RAPGEF1, GGT7, SEMA6C, NACC1, PPP6R1, TLCD3B, HDAC10, POLR2A, PSD, SBK1, ADAMTS10, SPTBN2, FAM131B, AP2A1, TTBK1, CACNB1, MGAT3, ATP1A3, SDC3,
MAPK8IP3, TMEM63B, MEIS3, ACTL6B, LDB1, CDK5R2, PRRT4, MATCAP1, FAM219A, PPP2R5B, DBN1, FZR1, USF2, MIB2, ARFGAP1, CELF5, USP20, SLC9A3, SV2A, MAPRE3, SLC22A17, SF3A2, MAST2, FADS2, JPH3,
CLPTM1, AL034550.1, PRKACA, PNPLA6, SNN, ATCAY, CALM3, LIMK1, SYT13, AGAP1, PPP1R12C, NISCH, GRINA, CAPN1, ARF3, KIFC2, PTPA, LRP3, PPAN-P2RY11, NUMA1, NSG1, TLE5, DGCR2, NCS1, CDH24,
BRSK2, SHANK1, SNRNP70, WNK2, DMPK, NDST1, TMEM151B, KDM5C, DYNLL2, HK1, SCAMP5, SLC32A1, BSG, NECTIN1, DAB2IP, MAPK8IP2, OLFM2, JPH4, BCR, HCN2, GPR162, ZNF512B, NCAM1, ADD1, CLSTN1,
PLEKHM2, LENG8, ABHD8, RAC3, PKD1P1, MTSS2, JAG2, PKN1, ATP2A2, TNRC18, SYMPK, RAB11FIP3, CDK5R1, CNOT12, AJM1, APLP1, ASPNAT, OGFR, RAB3A, WDR82, SHC2, GPC1, CMIP, KLHDC3, CCAR2,
GRAMD1A, FAM168A, RAB11B, BEGAIN, GNAO1, MARCHF4, MINK1, C14orf132, RAB5C, ZNF316, CADM3, PANX2, WDTC1, PCBP4, AC255361.1, NBL1, UBALD1, ABR, REEP2, RIMS3, ANO8, DLGAP3, SH3GLB2, FBXO41, PACS2
